Negative regulation of MET activity
Homo sapiens, miEAA, miRPathDB Reactome mature

microRNAs (12):
- hsa-miR-130a-3p
- hsa-miR-2054
- hsa-miR-301b-3p
- hsa-miR-3666
- hsa-miR-376a-2-5p
- hsa-miR-4295
- hsa-miR-433-3p
- hsa-miR-488-3p
- hsa-miR-653-5p
- hsa-miR-6716-5p
- hsa-miR-6730-5p
- hsa-miR-877-5p
